Organism: Macaca mulatta
Source: Gene Ontology annotations
Aspect: biological process
Evidence codes: IEA electronic annotation

Genes annotated directly (1):
- PKD2 (polycystin 2, transient receptor potential cation channel): involved in, IEA

GO term: metanephric cortex development
The process whose specific outcome is the progression of the metanephric cortex over time, from its formation to the mature structure. The metanephric cortex is the outer region of the metanephros.
Identifier: GO:0072214
Parent terms: is a mesenchyme development; is a renal cortex development; part of metanephros development
